# GSK619487A

Organism: Homo sapiens
Source: Probes & Drugs

Targets (26):
- GSK3A (glycogen synthase kinase 3 alpha): inhibitor; biochemical pActivity 7.57
- GSK3B (glycogen synthase kinase 3 beta): inhibitor; biochemical pActivity 7.42
- CIT (citron rho-interacting serine/threonine kinase): inhibitor; biochemical pActivity 5.92
- PAK4 (p21 (RAC1) activated kinase 4): inhibitor; biochemical pActivity 8.12
- PRKACA (protein kinase cAMP-activated catalytic subunit alpha): inhibitor; biochemical pActivity 7.26
- PRKAA2 (protein kinase AMP-activated catalytic subunit alpha 2): inhibitor; biochemical pActivity 5.74
- RPS6KA1 (ribosomal protein S6 kinase A1): biochemical pActivity 5.4
- ROCK1 (Rho associated coiled-coil containing protein kinase 1): cellular pActivity 6.0
- PKN3 (protein kinase N3): inhibitor
- LATS1 (large tumor suppressor kinase 1): inhibitor; biochemical pActivity 7.23
- PKN1 (protein kinase N1): inhibitor; biochemical pActivity 7.68
- MARK2 (microtubule affinity regulating kinase 2): inhibitor; biochemical pActivity 7.21
- AKT3 (AKT serine/threonine kinase 3): inhibitor; biochemical pActivity 5.89
- PAK6 (p21 (RAC1) activated kinase 6): inhibitor; biochemical pActivity 8.56
- MARK3 (microtubule affinity regulating kinase 3): inhibitor; biochemical pActivity 7.31
- AKT2 (AKT serine/threonine kinase 2): inhibitor; biochemical pActivity 7.04
- TBK1 (TANK binding kinase 1): biochemical pActivity 6.1
- PRKCD (protein kinase C delta): inhibitor; biochemical pActivity 6.79
- PRKCB (protein kinase C beta): inhibitor; biochemical pActivity 5.81
- AKT1 (AKT serine/threonine kinase 1): biochemical pActivity 8.1; cellular pActivity 6.25
- PRKG1 (protein kinase cGMP-dependent 1): inhibitor; biochemical pActivity 7.7
- PRKCQ (protein kinase C theta): inhibitor; biochemical pActivity 5.95
- RPS6KA4 (ribosomal protein S6 kinase A4): inhibitor; biochemical pActivity 6.83
- MARK4 (microtubule affinity regulating kinase 4): inhibitor; biochemical pActivity 7.27
- PRKAG2 (protein kinase AMP-activated non-catalytic subunit gamma 2): inhibitor; biochemical pActivity 5.92
- PRKX (protein kinase cAMP-dependent X-linked catalytic subunit): inhibitor; biochemical pActivity 8.8
